# ZNF189 (zinc finger protein 189)

Organism: Homo sapiens
Source: ChEA3 tissue library, muscle
Content: genes co-expressed with the factor in samples of this tissue

Co-expressed genes (300):
RANBP2, ZNF484, DCUN1D1, ZNF510, RBAK, ARFGEF1, MLH3, PCF11, PIK3CA, ANKRD26, PRMT9, ZNF644, TRAPPC8, ERCC6L2, CRNKL1, LTN1, ZSCAN29, MAP4K3, PIK3R4, MTREX, CAPN7, DMXL1, UBE3A, OPA1, NRIP1,
IBTK, NEMF, AGGF1, ZFP30, LRP6, SENP6, PPP6R3, SNX13, ZNF148, SLC30A9, HCFC2, UBR1, CEP192, CLOCK, YTHDC2, PIKFYVE, SWT1, APC, FANCM, VCPIP1, INTS2, NAA35, MORC3, BRWD1, ZMYM4,
WAPL, NAA15, TOGARAM1, CAMSAP2, CRYBG3, ICE1, SCAF8, RB1CC1, ZDHHC17, SMAD4, MAPK8, TRAPPC11, ALMS1, SPAST, MED23, CACUL1, ZNF518B, DOP1A, RUFY3, ZNF81, PEX13, SLC2A3P4, AASDH, MYO9A, TTC21B,
TRIM23, ZBED6, ZNF606, VPS54, ZNF248, BNIP2, MGA, GPBP1L1, FOXN2, FBXO38, CHD9, ELK4, MED13, ZFX, RGPD8, POLK, ZNF780B, LMBRD2, USP47, KTN1, USP16, MFN1, DST, BLTP3B, ZNF772,
ZNF776, NR3C1, AP5M1, ZC3H12C, PGGT1B, CCNT1, ATL2, ZZZ3, ZNF417, AHCTF1, KRIT1, FBXL4, SOCS6, LRBA, ZNF84, RAB3GAP2, ERBIN, BIRC6, UTP15, PHF3, MAP3K2, LARP4, G3BP1, BLTP1, DDX6,
RPS6KC1, VPS13C, TRIP11, TSC1, ZNF451, RNF19A, LIG4, ZKSCAN5, ATAD2B, LONP2, MIER3, ZNF782, USP32, PTAR1, SP3, DYRK1A, ATG2B, TRIP12, SEPSECS, BDP1, TLK2, ATR, NHLRC2, CEP97, FNIP1,
RTTN, SPG11, BRD10, AL109923.1, AP4E1, ATRX, GZF1, VPS8, UTP20, OTULIN, USP34, ZNF407, RP11-526D8.11, TAS2R19, LNPEP, CHIC1, CPLANE1, MKLN1, PHIP, BMPR1A, RC3H1, MTMR9, DICER1, KRR1, FAM135A,
EPC2, APLF, TBL1XR1, REV1, ZNF594, SKIC3, BARD1, CEP70, TBC1D31, STAG1, XRN1, SPAG9, CEP295, FAM185BP, CEP350, ZNF17, PPP4R3A, RBM15, CDKAL1, KMT5B, LIN7C, EPM2AIP1, TUT7, ZFAND4, FBXW7,
DNM1L, RALGAPA1, RNF169, HECTD1, MSANTD4, UBR5, RBM27, PHC3, ARHGAP5, SLK, EXOC8, SENP5, ZNF507, FEM1B, ZNF805, ZNF639, CCDC66, ARHGAP12, PTPN4, ZBTB11, FASTKD2, RICTOR, TUBGCP5, NUFIP2, IKZF2,
TDRD3, RANBP6, MRPS30, ORC2, ARMC8, DENND4C, PSMD12, NBAS, ZNF514, PURA, ZNF658, RC3H2, VEZT, NCOA2, MSH3, CCDC7, SETD2, ZDHHC21, SPDYA, GPBP1, ZC3H11A, ZNF790, PCM1, AKAP9, UBE2CP1,
HIPK3, SMU1, ANKRD17, TCEA1P2, BIVM-ERCC5, PABPC1P1, CEP85L, MAP3K4, RLIM, ST7L, TPP2, ROCK2, GIGYF2, ZNF808, PALS2, ZNF638, RP11-176H8.1, GPATCH2L, COG5, ARL5A, ZBED5, UBR2, ZFP62, WASHC4, DNAJC13,
SACS, EFR3A, ZNF304, ZFYVE16, ZNF615, ZNF799, MARCHF7, GAPVD1, ITPR2, INPP4B, NBN, ZNF33A, DPY19L1P2, MAN1A2, ZRANB3, FBXL5, LARP1B, LCORL, IPO11, LPGAT1, KLF12, GSAP, CDK13, RNF6, FCHO2
